# phosphatidic acid biosynthetic process

Organism: Xenopus laevis
Source: Gene Ontology annotations
Aspect: biological process
Evidence codes: IEA electronic annotation

The chemical reactions and pathways resulting in the formation of phosphatidic acid, any derivative of glycerol phosphate in which both the remaining hydroxyl groups of the glycerol moiety are esterified with fatty acids.

Genes annotated directly: acts upstream of or within, IEA (5):
pld1.L, pld2.L, pld1.S, lipi.L, lipi.S

Identifier: GO:0006654
Synonyms: phosphatidate biosynthesis; phosphatidic acid anabolism; phosphatidic acid biosynthesis; phosphatidic acid formation; phosphatidic acid synthesis
Parent terms: is a phosphatidic acid metabolic process; is a glycerophospholipid biosynthetic process
